GO term: steroid Delta-isomerase activity
Species: Bos taurus
Database: Gene Ontology annotations
Description: Catalysis of the reaction: a 3-oxo-delta(5)-steroid = a 3-oxo-delta(4)-steroid.
Identifier: GO:0004769
Synonyms: steroid D-isomerase activity
Parent terms: is a intramolecular oxidoreductase activity, transposing C=C bonds
Aspect: molecular function
Evidence codes: IEA electronic annotation; ISS sequence or structural similarity

Genes annotated directly (3):
- HSD3B1 (hydroxy-delta-5-steroid dehydrogenase, 3 beta- and steroid delta-isomerase 1): enables, IEA
- EBP (EBP cholestenol delta-isomerase): enables, IEA
- GSTA1 (glutathione S-transferase alpha 1): enables, ISS; IEA
